# TRPS1 (transcriptional repressor GATA binding 1)

Organism: Homo sapiens
Source: ChEA3 tissue library, lung
Content: genes co-expressed with the factor in samples of this tissue

Co-expressed genes (300):
RP11-432M8.9, MBD3L3, RP11-432M8.17, RP11-432M8.13, TRIM48, MBD3L5, MEIS2, RP11-321E2.10, RP11-321E2.13, FAM90A28P, SSU72L5, SSU72L4, RP11-432M8.11, LEUTX, CTB-25J19.1, SSU72L1, ANKRD30BL, TRIM43B, PRAMEF12, RP11-432M8.12, TRIM43, SSU72L3, RP11-432M8.8, PIK3C2A, OSBPL8,
PRAMEF7, RP13-177J6.3, PRAMEF8, TRIM53AP, TRIP12, EP300, PKNOX2, MBD3L2, GLRX5, TMEM131, PRAMEF26, NRSN1, MYCBP2, PRAMEF2, PDS5B, WDFY3, DNM1P47, FAM90A27P, ERC1, ZNF407, CEP295NL, CLASP1, CDR1, RP11-8L18.3, KMT2C,
DIS3, SYNJ1, PLLP, GABRQ, TRIP11, CSPG4, CEP192, TULP4, MGA, PRAMEF4, UBR1, APC, MED13, CEP350, HSBP1P1, TCF20, GOLGA4, TNRC6A, RP11-432M8.16, UBR4, RP11-735A19.2, FNIP1, MTMR9, PRR14L, KIF1B,
SCN5A, ZNF460, RB1CC1, UBE3A, AGKP1, RP11-301M17.2, CHD9, PRAMEF10, BRD10, KPNA4, SNAI1P1, RP11-62G11.1, HNRNPCL3, MDN1, CH17-472G23.4, RP11-384A12.1, NBPF19, SSU72L6, ASAH2B, HUWE1, CUL5, XRN1, ZZEF1, AC004945.1, PHF3,
CRYBG3, ANKRD17, PPEF2, ZNF451, APPBP2, TRIM49C, FBXW7, AFF4, PCNX1, SMG1P1, MTOR, RP11-315D13.1, TPP2, NIN, HIVEP1, BPTF, SLMAP, CHD6, LTN1, BLTP1, TNRC6B, VCPIP1, SETD2, PIK3CA, HELZ,
MTRNR2L11, VPS13D, KMT2A, BOD1L1, PRAMEF9, EEA1, GDAP2, NAA30, DDX6, SENP5, REST, FRYL, PHIP, AL109923.1, FAM193A, HERC1, AKAP9, AGO2, MAP3K2, NBPF14, UBR2, LCOR, CCDC88A, ASH1L, TUT4,
TNKS, SYPL2, PRRC2C, AC121251.1, PRAMEF27, AC023283.1, ZBED6, BMP2K, RIC1, TRIM49D2, PRAMEF34P, CHMP4BP1, SCAF8, PBRM1, RP11-201O14.2, BEND3, MTRNR2L10, TSC1, RREB1, PANK3, RB1, USP32, UBE4A, ALMS1, MORC3,
SETX, AP000350.6, ERCC6L2, DNAJC13, CREBBP, MESTP1, ZNF292, USP34, RANBP2, BAZ2B, BRWD1, ZNF462, IRX4, TAOK1, SHANK1, DMXL1, EPG5, NIPBL, ATF7IP, UBE2CP1, TTC3, ATXN1, INPP5F, ATG2B, AC104058.1,
ZNF236, PPP1R12A, BDP1, SNX29, AC012066.1, ZNF160, ABL2, MYO5A, MACO1, TUT7, ATRX, PSME4, MAP4K4, SBNO1, PIKFYVE, ATAD2B, SDK1, MTRNR2L1, USP24, RP11-274B21.1, RAB3GAP2, PRAMEF20, ZNF91, ACAP2, NID1,
PRAMEF14, ZNF197, MTRNR2L8, ABCA1, TRIM49, MED23, AC003080.4, CCDC93, PHB1P2, SEC31A, PTPRS, ARFGEF1, CHD8, SPG11, UBR3, KIF5B, PICALM, DYRK1A, EBF3, TRAPPC8, RC3H1, POLR3A, ZMYM2, MSANTD4, CAPRIN1,
HLA-V, HDLBP, NSD1, PLCG2, ZNF354C, USO1, RO60, GAPVD1, ELK4, FNDC3B, RELCH, ALS2, KDM5A, MAN2A1, PRDM2, ZBTB40, USP9Y, CSNK1G2P1, ZSCAN5DP, TP53BP1, ZFYVE26, LIN54, ATM, MEX3C, COG5,
RP11-797J4.1, AIG1P1, GLI3, RP11-359B20.1, IGF2BP2, RP11-497H16.5, ZNF518B, ETF1, RIF1, NF1, SON, ATP11B, EPS15, VPS13B, MAP3K4, SOS1, DICER1, TTN, ARHGEF12, UBQLN1, EMSY, LUZP1, AKAP11, FMNL3, CHD2
